ribosomal large subunit binding
Candidozyma auris, Gene Ontology annotations

Binding to a large ribosomal subunit.

Identifier: GO:0043023
Parent terms: is a ribosome binding
Aspect: molecular function
Evidence codes: IEA electronic annotation

Genes annotated directly (1):
- B9J08_004523: enables, IEA
